paracellular transport
Danio rerio, Gene Ontology annotations

The directed movement of substance through the space in between adjacent cells, rather than through the cells themselves.

Identifier: GO:0160184
Parent terms: is a transport
Aspect: biological process
Evidence codes: IBA biological aspect of ancestor

Genes annotated directly: involved in, IBA (9):
- cldn10b (claudin 10b)
- cldn10d (claudin 10d)
- cldn19 (claudin 19)
- cldn5c
- cldna (claudin a)
- cldnd (claudin d)
- cldnf (claudin f)
- cldng (claudin g)
- cldnj (claudin j)
